# Spondyloepimetaphyseal dysplasia joint laxity

Organism: Homo sapiens
Source: Enrichr library Rare Diseases AutoRIF ARCHS4 Predictions
Set type: genes associated with a disease
Resource: https://amp.pharm.mssm.edu/geneshot/

Genes (200):
ABL1 ACTN1 ACTN4 ADAM33 ADAMTS2 ADGRA2 AEBP1 ANGPTL2 ARHGEF17 ATP2B4 B3GNT9 BCAR1 BDKRB2 BGN BMP1 C1R C1S CALD1 CALU CAVIN1 CCDC80 CCND1 CD151 CD248 CD276
CD81 CDC42BPB CDC42EP1 CDH11 CHPF2 CKAP4 CLIC4 CLMP CNOT12 COL12A1 COL16A1 COL18A1 COL1A1 COL1A2 COL3A1 COL4A2 COL5A1 COL5A2 COL6A1 COL6A2 COL6A3 COPZ2 CREB3L1 CRIM1 CRTAP
CSPG4 CTHRC1 CTNNA1 CYB5R3 CYBRD1 CYTH3 DAPK3 DDR2 ECM1 EFEMP2 EHD2 ELN EMILIN1 EPAS1 EVC EXT1 EXT2 FBLN1 FBLN2 FBLN5 FBN1 FERMT2 FKBP10 FKBP9 FLNA
FN1 FRMD6 FSTL1 GALNT2 GANAB GAS6 GNG12 GPC1 HDLBP HEG1 HTRA1 IGFBP4 IGFBP6 IGFBP7 ISLR ITGA11 ITGB1 ITGB5 ITGBL1 JCAD KANK2 KIRREL1 LAMA2 LAMA4 LAMB1
LAMB2 LAMC1 LASP1 LMNA LMO7 LOX LOXL1 LOXL2 LRP1 LRP10 LTBP1 LTBP2 LZTS2 MARVELD1 MFGE8 MGAT4B MMP14 MMP2 MRC2 MRGPRF MXRA5 MXRA8 MYH9 MYL9 MYO1C
MYOF NBL1 NDST1 NEK7 NFATC4 NFE2L1 NIBAN2 NID1 NID2 NOTCH2 NTN4 NUCB1 OSMR P3H3 P4HB PARVA PCOLCE PDGFRB PDLIM7 PHLDA3 PLOD1 PLOD3 PLXNB2 PODN POFUT2
PRRX1 PRRX2 PTK7 PXDC1 PXDN QSOX1 RAB11FIP5 RCN3 RECK RHBDF1 RRAS RRBP1 SCARF2 SDF4 SEC61A1 SELENON SERPINH1 SH3BP4 SH3PXD2A SH3PXD2B SHC1 SLC12A4 SLC39A13 SLC39A7 SLC4A2
SLIT3 SNX33 SPARC SSC5D STC2 SURF4 SVEP1 SYDE1 TAGLN TAOK2 TEAD1 TEAD3 THBS2 TIMP2 TLN1 TNS3 TPM4 TRAM2 TRIOBP TSPAN4 TWIST2 VASN ZC3H7B ZCCHC24 ZNF469
